Gene set: Malignant Melanoma
Species: Homo sapiens
Database: Harmonizome dataset DisGeNET Gene-Disease Associations
Link: https://www.disgenet.org/browser/0/1/0/C0558356
Set type: disease
Association: gene-disease associations curated from genetic association studies
Measurement: genetic association by data aggregation from genome-wide association and other genetic association studies

Genes (124):
ABCB1, ABI2, ACTRT1, AHR, AKT1, ARL6IP1, ARNT, ASAH1, ATM, B2M, BAG3, BAP1, BCL2, BIRC3, BRAF, BRCA2, C11orf65, CD177, CD274, CD80, CDH1, CDK4, CDKAL1, CDKN2A, CLPTM1L,
CTLA4, CXCR3, CYP1A1, CYP1B1, CYP24A1, CYP27B1, CYSLTR2, DAB2IP, DDR2, DOCK8, EGFR, EIF1AX, EPHB2, ERBB2, EZH2, FANCA, FGF2, FMN1, FOLH1, FTO, GNA11, GNAQ, GPR37, GPRC5A, HAT1,
HDAC4, HINT2, HSPA14, HSPA8, HSPB1, HSPB2, HSPB3, HSPD1, IFNA2, IFNG, IL15, IL2, KDR, KIT, KRAS, KYAT1, LDLRAD4, MAGI2, MAP2K7, MAPK1, MAPK8, MARCHF6, MARCKS, MC1R, MICA,
MME, MMP2, MTAP, MTOR, MX2, NF1, NFIC, NME1, NRAS, OCA2, OCM, PDCD1, PDCD6, PDCD6IP, PERP, PHPT1, PIGU, PIK3CA, PIK3CB, PIK3CD, PIK3CG, PLA2G6, PLXNA2, PNPLA2, POMC,
PPARGC1B, PRDX2, PTGS2, RMDN2, SDHD, SERPINF1, SF3B1, SOX3, STN1, SYNE2, TASOR2, TBC1D9, TERT, THBS2, TLR9, TNF, TP53, TTC7B, TYR, TYRP1, VEGFA, WDPCP, WDR1, YTHDF1
